Organism: Danio rerio
Source: Gene Ontology annotations
Aspect: biological process
Evidence codes: IBA biological aspect of ancestor; ISS sequence or structural similarity

Genes annotated directly (3):
- opa1 (OPA1 mitochondrial dynamin like GTPase): involved in, IBA
- fis1: involved in, IBA
- dnm1l (dynamin 1L): involved in, ISS; IBA

GO term: peroxisome fission
The division of a mature peroxisome within a cell to form two or more separate peroxisome compartments.
Identifier: GO:0016559
Synonyms: peroxisome division; peroxisome proliferation
Parent terms: is a organelle fission; part of peroxisome organization
